# long fibula

Organism: Mus musculus
Source: Mouse Genome Informatics, Mammalian Phenotype annotations of single-gene genotypes

increased length of the lateral and smaller of bone of the lower leg

Genes whose perturbation gives this phenotype (1):
- Zbtb16 (zinc finger and BTB domain containing 16): Zbtb16<lu>/Zbtb16<lu>

Identifier: MP:0000482
Synonyms: increased fibula length
Parent terms: is a abnormal fibula morphology; is a increased length of long bones
